Organism: Homo sapiens
Source: Probes & Drugs

Targets (5):
- TIMM23 (translocase of inner mitochondrial membrane 23): biochemical pActivity 5.13
- ALDH1A1 (aldehyde dehydrogenase 1 family member A1): biochemical pActivity 4.4
- FTL (ferritin light chain): biochemical pActivity 4.4
- RORC (RAR related orphan receptor C): biochemical pActivity 4.95
- TIMM10 (translocase of inner mitochondrial membrane 10): biochemical pActivity 5.14

Compound: WAY-297359
